Organism: Homo sapiens
Source: Harmonizome dataset GAD Gene-Disease Associations
Set type: disease
Association: gene-disease associations curated from genetic association studies
Measurement: genetic association by data aggregation from genome-wide association and other genetic association studies

Genes (221):
ACAN, ADAMTS10, ADAMTS17, ADAMTSL3, ADAP2, ADCY3, ADGRD1, ADGRG6, ADSL, ALPP, ANAPC13, ANKFN1, ANKRD60, ANKS1A, ATAD5, ATF7, ATP13A2, ATP5MC2, ATXN3, BCAS3, BCR, BMP2, BMP3, BMP6, C17orf67,
CABLES1, CAMLG, CAP2, CATSPER3, CATSPER4, CCT2, CD164, CDCA7L, CDH13, CDK20, CDK6, CENPW, CEP250, CEP63, CHCHD7, COIL, COL27A1, COLGALT2, COPS7B, CPSF2, CPSF6, CRADD, CRISPLD2, CRLF3, CRYBA2,
CYP17A1, CYP19A1, DCAF12, DCAF7, DDX46, DEF6, DGKE, DGKH, DIS3L2, DLEU7, DNAJC27, DNM3, DNMT3A, DOT1L, DTNB, DYM, DYNC2I1, EFEMP1, EIF6, ERVW-1, ESR1, ESR2, ETV6, EXT1, FBLN5,
FBN1, FBP2, FEV, FREM1, FRS2, FUBP3, GATAD1, GDF5, GHRHR, GNA12, GNAZ, GOLIM4, GPC5, H1-3, HACE1, HHIP, HLA-B, HMGA1, HMGA2, HOMER1, IGF1, IGF2, IGF2R, IGLL1, IHH,
ILRUN, IQCH, ITM2A, JAZF1, KBTBD8, KIF13A, KRT20, KRT23, L3MBTL3, LBH, LCORL, LHX3, LIN28B, LINC02875, LRRC10, LTBP1, LYN, LYZ, MAP3K3, MMP24, MOS, MRPL42, MRTFA, MT1F, MTMR11,
MYO1F, NACA2, NCAPG, NHEJ1, NKX2-1, NOG, NPPC, NPR3, NTAN1, NUDT3, NUP153, NUP37, OR2Z1, PALM2AKAP2, PAPPA, PARPBP, PCBD2, PDE3A, PDE6D, PDGFRA, PDXDC1, PENK, PEX1, PEX2, PITX1,
PLAG1, PLEKHA1, PMCH, PNPT1, POLG, POMC, POPDC1, POPDC3, PPARD, PPIL6, PRAM1, PRKG2, PTCH1, PTMA, PTPN9, PXYLP1, QSOX2, RAB40C, RASGEF1B, RBBP8, RNF135, RPS20, RSPH14, RUNX2, SAMD3,
SCMH1, SCUBE3, SDHB, SDR16C5, SERPINI1, SF3B4, SGSM3, SH3GL3, SIN3A, SLC23A3, SLC35D4, SLCO1B3, SLCO1C1, SMIM29, SMPD2, SOCS2, SPAG17, SPIN1, STRADA, SUPT3H, SV2A, TBX2, TBX4, TCP11, TGS1,
TMED10, TMEM126A, TMEM126B, TNRC6B, TNXB, TRIM25, TRIP11, TSEN15, TUBA4A, TXNDC15, UBE2N, UQCC1, USP10, YEATS4, ZBTB24, ZBTB38, ZDHHC7, ZFHX4, ZNF462, ZNF678, ZNF76

Set: height
The distance from the sole to the crown of the head with body standing on a flat surface and fully extended. (Experimental Factor Ontology, EFO_0004339)
